# symmetric synapse (GO:0032280)

Organism: Homo sapiens
Source: miEAA, GO Annotations indirect mature

microRNAs (14):
- hsa-miR-20a-5p
- hsa-miR-32-5p
- hsa-miR-329-5p
- hsa-miR-335-3p
- hsa-miR-335-5p
- hsa-miR-484
- hsa-miR-539-5p
- hsa-miR-552-3p
- hsa-miR-5696
- hsa-miR-579-3p
- hsa-miR-664b-3p
- hsa-miR-766-3p
- hsa-miR-92a-3p
- hsa-miR-92b-3p
